# Lobar Holoprosencephaly

Organism: Homo sapiens
Source: Enrichr library GeDiPNet 2023
Set type: genes associated with a disease
Resource: http://gedipnet.bicnirrh.res.in/

Genes (33):
- RPGRIP1 (RPGR interacting protein 1)
- RPGRIP1L (RPGRIP1 like)
- TCTN2 (tectonic family member 2)
- TMEM216 (transmembrane protein 216)
- WDPCP (WD repeat containing planar cell polarity effector)
- CDON (cell adhesion associated, oncogene regulated)
- MKS1 (MKS transition zone complex subunit 1)
- FOXH1 (forkhead box H1)
- B9D2 (B9 domain containing 2)
- CEP290 (centrosomal protein 290)
- SHH (sonic hedgehog signaling molecule)
- DISP1 (dispatched RND transporter family member 1)
- FGFR1 (fibroblast growth factor receptor 1)
- CSPP1 (centrosome and spindle pole associated protein 1)
- SIX3 (SIX homeobox 3)
- B9D1 (B9 domain containing 1)
- TMEM67 (transmembrane protein 67)
- CC2D2A (coiled-coil and C2 domain containing 2A)
- DLL1 (delta like canonical Notch ligand 1)
- CEP55 (centrosomal protein 55)
- RTTN (rotatin)
- TGIF1 (TGFB induced factor homeobox 1)
- GLI2 (GLI family zinc finger 2)
- CRIPTO (cripto, EGF-CFC family member)
- PTCH1 (patched 1)
- NODAL (nodal growth differentiation factor)
- GAS1 (growth arrest specific 1)
- ZIC2 (Zic family zinc finger 2)
- TMEM107 (transmembrane protein 107)
- CHD7 (chromodomain helicase DNA binding protein 7)
- FGF8 (fibroblast growth factor 8)
- TMEM231 (transmembrane protein 231)
- TWSG1 (twisted gastrulation BMP signaling modulator 1)
